Set: ephrin receptor binding
Species: Homo sapiens
Database: Harmonizome dataset GO Molecular Function Annotations 2023
Description: Interacting selectively and non-covalently with an ephrin receptor. (Gene Ontology, GO_0046875)
Link: http://amigo.geneontology.org/amigo/term/GO:0046875
Set type: molecular function
Association: gene-molecular function associations from curated gene annotations
Measurement: association by literature curation

Genes (22):
- ABL1 (ABL proto-oncogene 1, non-receptor tyrosine kinase)
- ANKS1A (ankyrin repeat and sterile alpha motif domain containing 1A)
- ANKS1B (ankyrin repeat and sterile alpha motif domain containing 1B)
- CBL (Cbl proto-oncogene)
- CHN1 (chimerin 1)
- CRK (CRK proto-oncogene, adaptor protein)
- EFNA1 (ephrin A1)
- EFNA2 (ephrin A2)
- EFNA3 (ephrin A3)
- EFNA4 (ephrin A4)
- EFNA5 (ephrin A5)
- EFNB1 (ephrin B1)
- EFNB2 (ephrin B2)
- EFNB3 (ephrin B3)
- FYN (FYN proto-oncogene, Src family tyrosine kinase)
- GRB2 (growth factor receptor bound protein 2)
- LYN (LYN proto-oncogene, Src family tyrosine kinase)
- NCK1 (NCK adaptor protein 1)
- PIK3CG (phosphatidylinositol-4,5-bisphosphate 3-kinase catalytic subunit gamma)
- PTPN1 (protein tyrosine phosphatase non-receptor type 1)
- SHC1 (SHC adaptor protein 1)
- SRC (SRC proto-oncogene, non-receptor tyrosine kinase)
